Organism: Homo sapiens
Source: Rat Genome Database disease ontology annotations
Evidence codes: IAGP association of genotype and phenotype

Genes annotated directly (2):
- KDM6B (lysine demethylase 6B): IAGP from ClinVar; IAGP from OMIM; IAGP from ClinVar PMID:25741868; 2 more
- CAMTA1 (calmodulin binding transcription activator 1): IAGP from ClinVar PMID:25741868

Disease: Stolerman neurodevelopmental syndrome
A syndrome that is characterized by developmental delay, often with motor and speech delay, mildly impaired intellectual development (in most patients), learning difficulties, and behavioral abnormalities, including autism spectrum disorder and that has material basis in heterozygous mutation in the KDM6B gene on chromosome 17p13.
Identifier: DOID:0081443
Synonyms: KDM6B-RELATED CONDITION; KDM6B-RELATED DISORDERS; NEDCFSA; NEDSST; Neurodevelopmental Disorder with Coarse Facies and Mild Distal Skeletal Abnormalities
Parent terms: is a syndrome; is a Facies; is a Neurodevelopmental Disorders; is a Musculoskeletal Abnormalities
